PKDCC (protein kinase domain containing, cytoplasmic)
Homo sapiens, KEA3, ARCHS4.coexp library

Content: genes co-expressed with the kinase across public RNA-seq samples

Co-expressed genes (300):
SCAF1, OGDH, SLC39A7, ATP2A1, CBX2, COL4A5, KHSRP, PLCB3, MYLK2, GYG2, MXRA8, AMOTL2, EPS8L3, ZNF768, RYR1, GANAB, FITM1, ITGA7, B4GALNT4, HSPB7, C1QTNF1, DHRS7C, COL4A2, SNTA1, DGAT1,
TRARG1, RRBP1, COL18A1, TEAD3, GCN1, INF2, DDR2, LAMA5, NRAP, PACSIN3, UBFD1, SNRNP70, MYOZ1, MDFI, TNNC1, PTOV1, LIPE, RAD23B, FBN3, TMEM259, TMOD4, ESRRA, ADIPOQ, PTPA, SCN4A,
MYO1C, CARM1, ZC3H7B, DUSP13B, PTPRS, B4GALNT3, TNNT1, CRTAP, SH3D19, LAMB1, GPAM, LZTS2, COL26A1, REPIN1, FSTL1, MFN2, ASB10, CLIC5, FBXL19, RABL6, NFATC4, ACTN3, HSPA12B, SKI, NLGN2,
SYPL2, ENO3, TNS1, ADCY6, NOTCH3, RETSAT, TRIM71, CLUH, FHL1, LAMB2, NEO1, DAB2IP, FZD4, ATP2A2, SORBS3, PNPLA2, CKM, PLCG1, HNRNPL, DVL1, AGPAT2, ACACB, MB, SORBS1, BAG6,
SEMA3G, KIF26A, ARFGAP1, MYH14, CLDN6, MIB2, LAMC1, SLN, PBX2, MYO18A, CACNA1S, ASB2, LEP, ACTA1, CIDEC, GTF3C1, PC, CD151, NID1, SMTNL1, MDK, PRKCSH, PPP1R1A, EMILIN1, LLGL1,
B4GALT2, DAG1, ANGPTL2, SMO, CORO6, TRIM54, RAB11FIP3, MAP4, SVIL, EPHB4, MMP15, EGFLAM, RCOR2, PCOLCE2, TRIM28, FBLN2, PERM1, NDST1, HEPH, LGR4, TPM2, MOGS, ANKRD23, TCEA3, MYOM1,
FZD7, PGM1, ERF, PHLDB1, PLXNB1, PALM2AKAP2, CNOT12, PLPP7, GNA11, ALPK3, CDH24, FKBP10, SCRIB, MEOX1, AQP7, SLC12A4, SEMA6C, TEAD1, ACADVL, TNNI2, SRL, CKMT2, EEF2, LRP1, NT5DC2,
INPPL1, MYBPC2, SMAD6, PROB1, TEAD2, SYNPO, TSPAN9, LIN28A, TAOK2, CASKIN2, PDGFRB, PTMS, KLHL38, DOCK6, AOC3, PRKACA, COL3A1, FBP2, GPIHBP1, COX6A2, MTA1, JPH2, ATN1, NR2F6, BOK,
NEURL1B, MYH10, SMTNL2, PGAM2, KDM5C, PLIN4, ACIN1, ZNF358, MAST2, CTIF, NPR1, PODXL, FYCO1, SGCA, PABPN1, ARHGEF16, COQ8A, DAPK3, MYOT, TLN2, OBSCN, ZBTB12, SNX33, FGFR4, CASQ1,
SALL2, MGAT4B, STAC3, PLIN1, MFGE8, INTS1, HDLBP, MLEC, CECR2, TRIP10, MEGF8, ADAMTS7, LRP5, STK25, FGFR1, SMG5, BCAR1, ILF3, CHRDL1, MYADML2, ABL1, DKK2, ADGRL2, LTBP4, STRN4,
SIX5, NECTIN2, FERMT2, GPD1, PFKFB1, CUL7, NYNRIN, NFE2L1, DMPK, NACC1, ACTN2, FXYD1, ZBTB47, BTBD2, PYGM, ARHGEF17, TNS2, SH3PXD2A, DBN1, PTPRF, COL15A1, LAMA1, SLC6A8, SMYD1, FRAS1,
HSPB6, ACSS2, FIGNL2, TNNT3, TCAP, NUCB1, KIF1C, LDB3, IGF2BP1, CDC42BPB, FAM234A, NEURL4, CDK16, ZNF219, WNK2, CACNA1H, ADAMTS15, MYPN, COX7A1, PTK7, SERPINH1, ADSS1, ADGRA2, DES, OBSL1
